# Distal tubules, Kidney

Organism: Homo sapiens
Source: singleCellBase
Tissue: Kidney

Markers, PMID 29870722 (2):
GATA3, ALDH1A1

Papers: Progressive Recruitment of Mesenchymal Progenitors Reveals a Time-Dependent Process of Cell Fate Acquisition in Mouse and Human Nephrogenesis
